Disease: HRPT-related hyperuricemia
Species: Homo sapiens
Database: Alliance of Genome Resources disease annotations
Description: A hyperuricemia characterized by excessive purine production often resulting in renal stones, uric acid nephropathy, and renal obstruction that has material basis in hemizygous mutation in the HPRT1 gene on chromosome Xq26.2-q26.3.
Identifier: DOID:0112127
Synonyms: Gout, HPRT-Related; HPRT deficiency, grade I; HPRT-related hyperuricemia; hypoxanthine guanine phosphoribosyltransferase 1 deficiency, partial; hypoxanthine guanine phosphoribosyltransferase deficiency, grade I; hypoxanthine guanine phosphoribosyltransferase partial deficiency
Parent terms: is a X-linked recessive disease; is a gout; is a hyperuricemia
Evidence codes: IAGP association of genotype and phenotype

Associated genes (1):
- HPRT1 (hypoxanthine phosphoribosyltransferase 1): implicated, IAGP
